Naive CD8 T cell, Spleen
Homo sapiens, CellMarker 2.0

Papers: Single-cell RNA sequencing reveals the heterogeneity of liver-resident immune cells in human. Cell discovery 2020 (PMID 32351704)
Tissue: Spleen
Condition: normal

Marker genes (10):
- TCF7 (transcription factor 7): experiment (PMID 32351704)
- MAL (mal, T cell differentiation protein (MAL blood group)): experiment (PMID 32351704)
- TSHZ2 (teashirt zinc finger homeobox 2): experiment (PMID 32351704)
- NOSIP (nitric oxide synthase interacting protein): experiment (PMID 32351704)
- RCAN3 (regulator of calcineurin 3): experiment (PMID 32351704)
- SOCS3 (suppressor of cytokine signaling 3): experiment (PMID 32351704)
- CCR7 (C-C motif chemokine receptor 7): experiment (PMID 32351704)
- SELL (selectin L): experiment (PMID 32351704)
- LEF1 (lymphoid enhancer binding factor 1): experiment (PMID 32351704)
- MYC (MYC proto-oncogene, bHLH transcription factor): experiment (PMID 32351704)
